RPMI8226
Homo sapiens, Harmonizome dataset DepMap CRISPR Gene Dependency

Link: https://depmap.org/portal/cell_line/ACH-000817
Set type: cell line
Association: gene-cell line associations by sensitivity of cell line to gene knockdown
Measurement: relative cell proliferation

Genes (865):
C2orf66, OAZ2, SND1, MYO5A, CD3E, PARP16, SCAND3, PLEKHA3, RCAN3, PTAFR, TOP6BL, ATXN7, AFF1, POC5, NAALADL2, SMIM11, TBC1D9, NFKB1, GSS, CDYL, FILIP1, DRICH1, PCGF5, MAF, ISL2,
GSTZ1, PAQR5, HFE, MERTK, MOSMO, TMEM232, TOM1L2, TIPE3, AMHR2, PER1, SELENOP, RSPH14, AQP9, CD180, TSN, EIF4G3, ADAMTS13, OFD1, USP4, UPF3B, C16orf54, CSPG5, GRB10, ALG3, C3orf18,
TRA2A, PIM2, SENP8, HAPLN1, SEL1L, SPRYD3, OXR1, ID2, SLC35G6, SERPINB9, EAF2, CDK15, PEX5L, OXSR1, RNF182, NLGN1, ZMYND15, SCN10A, TDRD10, MARCHF2, SMPDL3B, KCTD19, RELB, ONECUT1, TASP1,
UCK2, SHMT1, UBL7, TSSK1B, ZFAND6, ADCK5, BCL7C, SULT1C2, CHRDL1, SMAD3, CGAS, BLOC1S5, OR4K15, CCR8, E2F4, RRAGD, DDX43, MT1A, IRF2, MEF2A, DAPK2, CHUK, OR1L3, CIMIP7, SLITRK3,
ITGA2, ZNF211, HUS1B, TRIM15, ITPRIPL1, KLF10, MAPKAPK5, COMMD1, FEM1B, PRR14, FLVCR1, SLC5A6, PCLAF, XAGE2, ZNF426, GOLGA7B, FAM135A, TNFAIP6, SPATS2, ANGEL1, KLHL6, CD1A, FLI1, HIGD1A, KHDC1,
MEF2C, IGFBP6, S100A12, FBXL22, SCAF8, NCR3LG1, SMG9, C1orf210, RAD9B, GPR37, OR10J5, SEMA3D, MAPK6, CHP1, DPEP2, EPHB2, MYL6B, CUX1, ALG12, SPI1, GNPNAT1, FGD5, HDAC1, CHI3L1, IFT56,
FAM76A, SERPINI1, CNBP, UBE2J1, SETD9, EMB, DERL1, ALG9, HERPUD1, CCND2, H2AZ2, GABRA4, REC114, FCN1, PRRT2, NDUFAF2, MPDU1, IKBKB, DCAF16, JAML, PGAP1, ZNF417, CDK13, SEPTIN14, PBRM1,
IPMK, ZER1, PIWIL3, USP22, CX3CR1, TRIM17, DUSP22, ZFP64, RIC3, ZKSCAN2, CRYAB, PPM1M, RIPOR2, IL31RA, ZFAND4, SLC35G3, H4C5, RBM45, CYP51A1, IRF4, TM4SF19, MYO6, ZBTB38, CIB4, PSIP1,
GALNT5, LHFPL2, ZNF436, SCGB1D4, HARBI1, DEK, TXNDC11, PACSIN3, TP53BP1, APOBEC3A, UBAP2, SS18, TEF, PRR3, KHDC4, EPS15L1, VAPA, SYNC, GTF2I, GIMAP8, AP3S1, KRT23, LGALS9C, SMAP1, PANK1,
EPB41L5, SCGB1D2, PCGF1, SLC25A22, FBXO4, CCDC32, MARCHF6, TCEA3, HTR1F, CRP, KMT2C, ARMH1, CNPPD1, PLPP3, ADCY9, AK1, TMEM51, PRKD2, GFOD2, UGDH, RASL12, DCDC2B, ZNF592, PROKR1, SLC25A42,
LGI2, CEP120, SLC17A4, DIPK2A, KRTAP4-8, PLAAT2, CDCP2, SSBP2, OR6C70, ZFP30, SLC17A1, DYRK1A, MTA2, ZBTB7B, NPPB, RNASET2, LMAN1L, KRTAP13-4, DPPA5, PTP4A3, TXNDC5, TOR1AIP2, FRMD3, OR1L8, SH2D1B,
CAPNS2, H1-6, C2orf78, PINK1, TMT1A, CX3CL1, NXNL1, P2RY13, PGLS, DPM1, SUPT20H, SH3GL2, API5, ANKDD1A, CCDC97, ATP2C1, CNGA3, CKLF, SLC34A2, DEFB121, CCR3, GNA11, HESX1, NFKB2, SHISAL2A,
XPNPEP3, KLHDC3, ZNF792, MLF2, PLEK, RAB42, CITED2, ADGRG1, CYSRT1, BCL2L11, OR7D2, RGL3, AGPS, ENC1, SV2A, ZNF501, NBPF3, CCL11, TCF4, OCLN, FDFT1, KRT76, ST3GAL3, GNB4, SIRT5,
NFE2L1, NFE2, CSTPP1, F2R, TCAIM, CD38, SLC25A33, KLHL38, UBE2A, ARFGAP2, OR51T1, SLC5A3, PSORS1C1, ZNF772, SLAMF8, STK4, GATAD2B, PGBD1, ZBTB40, ECHDC2, GABRR1, RUNX1, PHF7, ZNF606, RAB3IL1,
TRIM36, SLC39A12, ZNF408, NEIL1, PRDM15, GNAZ, NUFIP2, SUV39H2, CYP4F2, LRCH2, FADS2, OMG, SLC17A3, UBAP1L, BCO2, RCC2, GALE, GPR139, TNFAIP1, MCF2L2, SYTL1, ALG6, CYP4F3, MAGEA11, NEK4,
SEPTIN12, BEND7, ATXN1L, ITPK1, C5orf34, MOGAT3, ARPP19, GPC3, MT1G, TNFRSF10C, ZCCHC17, NQO1, OSCP1, CALN1, CRHBP, GLS, PGM1, ECM1, ICAM2, EPO, NPHS2, UNC13C, VPS13A, MYL4, HVCN1,
IL23A, OR3A1, LRRC32, AUP1, H1-4, TAOK2, IQCB1, EHBP1L1, AP1M1, NEK6, AADAC, TMEM176A, DRC3, MBNL1, ZNF609, USF1, KIF3B, FAM217A, RGS7BP, OR6N1, PRKCSH, KRCC1, TMEM101, SHE, PTN,
ZNF675, SLC10A7, PEBP4, ANXA2R, LRP8, WWOX, NIPAL4, VPS36, MPC2, ALPI, LAIR1, BMP6, FRK, SCAMP3, P4HB, DOLPP1, TMEM147, EPC2, POU2AF3, SMS, LPCAT3, CDR2, PGF, PEX14, MROH2B,
CETN2, XAGE3, PHLDB1, ZNF622, MAN1C1, OR9G4, PIERCE1, MT1X, BRD7, SNX32, FGFR2, OCIAD2, LRRC31, MED23, CYP3A5, PPP6R2, DAXX, ZDHHC16, KRT83, EHHADH, PHAF1, IQCF2, PTP4A2, SP2, ABCC12,
STK17A, UBE2G2, PAM, ARSJ, TMEM97, ZG16, TTC23, CAB39, GRAP2, HK2, FBXW12, TLCD3B, SFTA2, CLEC12A, PPIP5K2, SMG8, NCOA5, SH3BGRL3, STYX, RING1, NAT2, OR1K1, CNR2, PDLIM1, DNAJB5,
GTF2H5, TCEA1, AP1G1, LAYN, CCDC125, MASP1, YLPM1, EIF2D, DAZAP1, TADA2B, EED, UBE4B, PAPSS1, KDM7A, CRYBA4, SLFN12L, VWC2L, ZNF25, FETUB, FAM216A, SSX7, CAMK2N2, SMCR8, BRIP1, RAB8B,
SAFB, NDST2, MUCL1, MANF, ALG5, SLC9A5, SEPTIN8, ZDHHC1, DENND4A, KCTD9, RGL1, MCCC1, GPR137C, ZMYND12, EZH2, FASTK, CCDC150, KMT2A, RPS6KB1, UBE2E3, MARCHF1, SEPTIN10, METTL15, CCDC63, CBFB,
BOLL, OR7D4, SIK2, PRG3, ZNF418, SSNA1, ITIH1, C1orf54, CA13, C17orf78, TTC33, FHL2, SCGB1A1, NKX3-1, EMC2, FKBP8, USP12, OR2B6, CFAP57, RUNDC3B, CYB561A3, BOD1L1, C16orf96, EPHA10, DEUP1,
WASF2, APOBEC3C, SPANXN3, GRIA4, ATP5MC2, FXYD3, NCOR1, TUBB2B, ARPC1A, ZBTB8B, KBTBD13, ERVFRD-1, YJEFN3, DPM3, PYM1, CERT1, GCNA, SMIM15, LIPT1, RNASE11, DDB2, ZBTB25, PLD1, PMM2, SLC25A38,
SERPINA6, FZD2, RASA1, GCLC, VPS37D, USP31, LYZ, SLC29A2, CACFD1, SERP1, C9, PPCS, FDCSP, SERTAD4, ZFYVE16, CHRNA1, ANKDD1B, TYK2, ING2, BEAN1, TDRKH, MTF1, ARID4B, LRRC25, SMIM2,
OXT, GK2, PGM3, UBE3B, CNIH2, CDK18, S100P, GCNT2, BCL2, NAP1L1, EYA2, RDH8, ADK, KPNA6, DOT1L, GUCA2A, NTN4, ELOA, OR9G1, CFAP221, CASS4, ZNF43, ARHGAP45, ATP1B3, MYH2,
ZMYND8, BBOX1, AKIRIN1, ACSL4, KLHL10, POC1A, COMMD10, ZNF99, ARHGEF17, ZC3H4, PDIA4, FLCN, TMEM59L, KGD4, H3C4, NABP2, RAMP2, C6orf52, SALL2, ITGA8, PDHA1, KHDC3L, TMSB15A, SLCO2B1, KIAA1328,
CDIN1, NEIL2, HAX1, DDRGK1, VPS39, ZC3HC1, MYT1L, PDE1A, MYCBP, C19orf25, BCHE, ZNF165, CCNC, LDAF1, NMNAT1, HIF1AN, SMAD7, APOL5, AP4S1, SCGB1D1, RABEP2, CYP11A1, PJVK, CRYBA1, CCDC28B,
SLC22A10, SEC22C, CFAP107, WDR72, ZSCAN25, GORASP1, TADA3, WDR53, LYPLA2, ZBTB8A, PARL, MYL6, CTDSP1, SLC22A9, MPZL1, RIMS3, SYNGR1, ZNF688, PPM1K, THRAP3, CALR3, MAP3K1, FAR1, PHC1, GGA1,
TMEM219, NCMAP, CHRNA6, CLDN25, ST3GAL2, MAP3K7, FSIP2, HPS1, PPCDC, PSME3IP1, ZNF474, ECE1, RUNDC3A, IKZF3, TFAP4, CORO2A, SLCO2A1, CYTH1, MOAP1, THEM4, EIF3L, GPBP1, DIPK1C, SHOC2, SKOR1,
ZBTB2, KDM1B, DRC2, IL27, EBPL, YAF2, GJB2, SLC33A1, MIER3, COL19A1, SACK1A, PIMREG, GKAP1, DENND1A, RPEL1, ERCC4, SLC12A9, EMID1, CCNA1, ITGAX, RAB11A, MEN1, GOSR1, FERRY3, ZNF286A,
CCL1, ENGASE, GPR160, RNF19A, CHGB, SAA4, AGO2, OAS1, ALKBH1, PNLIP, AJUBA, LGALS12, RNASE13, NSFL1C, TMEM212, AP3B1, SCAMP2, PIANP, CALM1, IDI2, NCAN, OR2AG1, AKT2, MLLT10, NBL1,
ARHGEF28, HLA-F, CAMK2B, ACACA, TOX4, KLF1, KHSRP, ORAI3, SPATA9, TMEM266, CNTNAP3, P2RX7, ZNF549, RRP1B, KRTAP12-4, PRR30, F2, DPM2, VDAC3, NUDT2, LZIC, SPIC, TADA1, CAMK1G, ACP4,
UBE2V1, EEF1E1, CARMIL1, DHODH, SUPT7L, SLC7A14, MAGEF1, BMP2, AADACL3, USP54, CALR, FGGY, PNRC2, CIMIP1, SYT2, NCKAP1L, NCR1, TAF6L, OR6B1, TRIM23, TRAM1L1, NCLN, KRT82, IFT27, SLC16A8,
CYB5B, SIDT2, GCLM, SLC2A11, ASPRV1, MYH8, ZNF846, POU5F1, ZNRF2, UGP2, OR5C1, FN3KRP, STAG2, ESYT1, MED15
